transferase activity, transferring alkyl or aryl (other than methyl) groups
Danio rerio, Gene Ontology annotations

Catalysis of the transfer of an alkyl or aryl (but not methyl) group from one compound (donor) to another (acceptor).

Identifier: GO:0016765
Synonyms: transferase activity, transferring alkyl or aryl groups, other than methyl groups
Parent terms: is a transferase activity
Child terms with annotated genes: glutathione transferase activity (13); hydroxymethylbilane synthase activity (2); prenyltransferase activity (7); spermidine synthase activity (1); corrinoid adenosyltransferase activity (1); tRNA-uridine aminocarboxypropyltransferase activity (2); deoxyhypusine synthase activity (1); tRNA dimethylallyltransferase activity (1); 2-(3-amino-3-carboxypropyl)histidine synthase activity (2); tRNA 4-demethylwyosine alpha-amino-alpha-carboxypropyltransferase activity (1)
Aspect: molecular function
Evidence codes: IEA electronic annotation

Genes annotated directly: enables, IEA (4):
cox10, ubiad1, fdft1, nus1

Further genes annotated to more specific terms (27):
alox5ap dhps dph1 dph2 dtwd1 dtwd2 ggps1 gsta.1 gsta.2 gstk1 gstk2 gstm.3 gsto2 gstt1a gstt2 hmbsa hmbsb lancl1 ltc4s mgst1.2 mmab ptar1 ptges rabggta srm
trit1 tyw2
